# PMC6465609 F8

Organism: Homo sapiens
Source: Enrichr library PFOCR Pathways 2023
Set type: genes read from a pathway figure of a published paper
Resource: https://pfocr.wikipathways.org/

Genes (9):
- IFNG (interferon gamma)
- IRF3 (interferon regulatory factor 3)
- JAK2 (Janus kinase 2)
- MX1 (MX dynamin like GTPase 1)
- OASL (2'-5'-oligoadenylate synthetase like)
- SOCS3 (suppressor of cytokine signaling 3)
- STAT1 (signal transducer and activator of transcription 1)
- STAT3 (signal transducer and activator of transcription 3)
- TLR3 (toll like receptor 3)

Study: PMC6465609
